# N-acetyl-gamma-glutamyl-phosphate reductase (NADP+) activity

Organism: Candida albicans SC5314
Source: Gene Ontology annotations
Aspect: molecular function
Evidence codes: IBA biological aspect of ancestor; ISS sequence or structural similarity

Catalysis of the reaction: N-acetyl-L-glutamate 5-semialdehyde + NADP+ + phosphate = N-acetyl-5-glutamyl phosphate + NADPH + H+.

Genes annotated directly (1):
- ARG5,6 (bifunctional acetylglutamate kinase/N-acetyl-gamma-glutamyl-phosphate reductase): enables, ISS PMID:9043106; IBA

Identifier: GO:0003942
Parent terms: is a oxidoreductase activity, acting on the aldehyde or oxo group of donors, NAD or NADP as acceptor
